GO term: proteasome core complex, alpha-subunit complex
Species: Candidozyma auris
Database: Gene Ontology annotations
Description: The proteasome core subcomplex that constitutes the two outer rings of the proteasome core complex. An example of this component is found in Mus musculus.
Identifier: GO:0019773
Parent terms: is a intracellular protein-containing complex; part of proteasome core complex
Aspect: cellular component
Evidence codes: IEA electronic annotation

Genes annotated directly: part of, IEA (7):
CJI97_002907, CJI97_004949, CJI97_001811, CJI97_000276, CJI97_002112, CJI97_005213, CJI97_003509
